Organism: Sus scrofa
Source: Gene Ontology annotations
Aspect: biological process
Evidence codes: IEA electronic annotation

Genes annotated directly: involved in, IEA (9):
- TNFRSF11A (TNF receptor superfamily member 11a)
- TNIP2 (TNFAIP3 interacting protein 2)
- ITGA5 (integrin subunit alpha 5)
- TRAF5 (TNF receptor associated factor 5)
- TRAF2 (TNF receptor associated factor 2)
- TRAF6 (TNF receptor associated factor 6)
- CD40 (CD40 molecule)
- ITGB1 (integrin subunit beta 1)
- RNF31 (ring finger protein 31)

GO term: CD40 signaling pathway
The series of molecular signals initiated by the binding of the cell surface receptor CD40 to one of its physiological ligands, and ending with the regulation of a downstream cellular process, e.g. transcription.
Identifier: GO:0023035
Synonyms: CD40 signalling pathway
Parent terms: is a cell surface receptor signaling pathway
